microRNA set: Ubiquitin mediated proteolysis
Species: Gallus gallus
Database: miEAA, KEGG mature

microRNAs (1):
gga-miR-221-3p
